H4K8ac_H9
Homo sapiens, Harmonizome dataset Roadmap Epigenomics Histone Modification Site Profiles

Set type: histone modification site profile
Association: gene-histone modification site profile associations by modification of histone near gene in cell or tissue
Measurement: histone DNA-binding by ChIP-seq

Genes (2432):
FOXO3, NCOA7, GLG1, TSLIG2, LARP7, ELAVL3, AMIGO3, SNORD2, HEMK2, AFF4, MTMR12, NME1-NME2, RGS2, LOC494127, ANKMY1, SMARCA5, ING1, ZBED5, COL24A1, CCNH, DUSP11, POLR2H, RER1, TMEM18, ACTR3B,
COPG1, EGR4, ATF7, MMP17, CX3CL1, ZNF644, CDKN2B-AS1, CSMD1, ZMAT5, CTC1, GPAM, GATB, ZUP1, GPR146, HSPB6, ALS2, PCDHAC1, CNOT7, MTERF1, DOK4, MIR4482, MC3R, WDR36, MAP2K6, PPDPF,
FAM120B, SNTB1, TP53INP2, EPX, HERC4, DUSP12, LINC00163, WDR48, RMI1, TMA16, RANBP6, HSPA4, C9orf43, MRPS7, PDCL3, RNF7, TRIM61, VPS41, MRPL53, HSPE1, MIR365B, SCD, PON2, TMEM132A, SMO,
ODAD1, MIR614, H3C1, FBXO11, SIRT6, TYW5, KAT6B, ZNF33B, MRPL18, RBL2, GON4L, DOC2GP, UIMC1, ARPC4-TTLL3, RSL1D1, TSPAN3, PECR, PPP4R1, H2BC11, POP5, CD300C, GANAB, IQCF6, PPIL3, HMCES,
MANF, FMN1, RPL22, H2BC12, STX4, SMC5, TIGAR, ZNF570, SPOP, HS2ST1, PSMG1, UQCRB, FZD8, ZCCHC17, RPPH1, DYNC2I2, CLMP, PIMREG, LOC100270746, GMFB, RRAS, SLC2A4, BCAM, SEMA6A, IFNL1,
CBX5, NKIRAS1, INSC, ITGB1BP1, PPIG, BRCA2, CEP85, TYW3, VMA22, VIRMA, KMT2E, DPH5, TFB2M, PARP2, ARID1B, MIR195, ZNF266, CREB3L2, CEP15, TASOR, SV2B, ZNF205, SNORD116-11, SPATA20, SP4,
MIR192, FAM222B, LOC400940, GAA, IL11RA, CLCNKA, ERH, RSPH4A, LOC100129027, PET100, TRAPPC13, POLR3C, ZNF263, SLC25A17, BACH2, TMEM106B, CIDECP1, CAVIN2, ZNF141, FAAP100, ETNK1, ADCK5, KCTD20, AVPR2, HMGB2,
TRMT61B, SNORA70D, SUPT16H, MIR324, MYH10, GEMIN6, ZNF454, ISCA2, IVNS1ABP, CCT6A, EFCAB13, ZSCAN12, WFDC2, RBM4, DDN, WBP2NL, ZBTB43, GNAZ, RPS6, TENM4, APOC3, PSMA6, RALGAPB, SEC61G, SLC39A6,
FLJ43879, MROH8, PRKRIP1, PTER, MIR4453, C10orf88, TULP2, LOC728752, LRCH1, RAB10, BASP1-AS1, TMEM272, LRRN1, RPL18, TCF12, CMSS1, CDH8, METAP1D, FMNL3, BIRC6, ZMPSTE24, LINC00467, MATCAP2, LOC100287944, HSD11B1L,
PIGN, THOC1, CASP9, ARHGEF4, RTKN, TTI1, C1orf122, MRPL48, RDH5, CRYBB3, EIF4B, PSME1, CACNG5, GTF3C6, ERICH6, KISS1R, EPB41L4A-AS1, HNRNPH2, CCL17, LOC146513, SRF, SLC39A10, CCBE1, PRDM2, SNORD82,
TRPM7, KCNJ1, SNRPG, TFIP11, NCAPD2, N4BP2, MYRF, SRL, CCDC89, WDR43, KRT19P2, ZNF345, ASIC2, MFAP3, IRS2, ZDHHC6, TBR1, C9orf152, MIR1260B, BANF2, LIPG, MIR4492, CDCA7, NKIRAS2, TAS1R2,
NAMPT, WWC2-AS2, LRIG2, METTL18, RBBP7, ATRX, SS18L2, RGS5, PEPD, SNAPC4, MUS81, TFDP3, UBXN2A, EMC4, STX16-NPEPL1, AURKC, SLC9A8, SNORD77, PCBP1-AS1, UTP23, CDK12, PDCD10, CALR3, KCTD1, TNNI2,
SEC62, ZNF607, USP24, HDLBP, MIR2392, ZNF140, RAB30, TMSB4X, RBM14-RBM4, C5orf22, ZNF326, HAUS2, RUNDC1, G6PC3, ZGRF1, CAAP1, SRCAP, SCFD1, CNTN2, CNTLN, PKP4, MIR423, TONSL, MRPS35, TCF20,
ELP1, NDUFA5, SFSWAP, DCAF8, TBCK, C2orf76, ANKRD16, MLH1, KLHL42, TRIM71, PXMP4, CCDC169, B4GALT1, TROAP, H2AC16, TUBGCP3, RRP1B, EIF2A, CFAP68, ATP2B4, SCARNA16, GALNT14, ARHGAP5-AS1, NOC4L, ZNF775,
GOLIM4, HPX, OPTN, ESRRA, TIPRL, MUC12, SLMAP, ZNF20, RASSF10, KDM4C, ZNF551, MRPL58, SCGB2B2, BLOC1S6, YJU2, RBM26, DZANK1, RECK, GCDH, MIR4683, FAM20C, SLIRP, HERPUD1, CLDN4, CSNK1E,
INO80, SLC25A45, KBTBD3, LRRC40, THAP9, UTP3, KCNN3, PDCD4, HSF2BP, COQ8A, TARS1, ARHGAP4, LAMTOR2, EXT1, NIPAL1, NFU1, VTI1A, DRAM1, NUCLEOLIN, PKIA, IGFL1, TMEM60, OPA1, CNOT9, CYMP,
PPIE, PPY2P, DMAC2, NKG7, HMGCL, GJB7, NHLRC2, PPHLN1, RBM10, GOLGA5, JMJD6, CDHR4, WDR6, SPDYC, C12orf43, CES5A, HIGD1A, DNAJC13, CENPA, TMEM39A, NUFIP2, CNTROB, ARL5A, TRAPPC2, SCAMP3,
MED31, REST, DARS2, HMGXB3, KGD4, MAP3K13, PEX7, GNA13, PRR11, SURF2, GPR19, DNAJC19, ANKRD13C, H2AC15, SCNN1G, OSCP1, XTBD1, GDF5, MRPL52, PRSS55, CDC25A, POP4, AGPAT2, GLUD1, KBTBD6,
MIF, MAPK1IP1L, WDHD1, SUCLG2, MRPL45, SLC45A2, RBM12B-AS1, WWTR1-AS1, YME1L1, ZCCHC4, RPLP0, ASMT, MYO1B, C2CD5, ZNF565, KLHL7, HSPA12A, RABGAP1, CHRM4, MIR3664, CDC73, CCAR1, SLC38A2, COPA, NOL9,
SNRPF, CIROZ, MIR4715, FBXW4, ZFAND4, NHSL2, INPP5K, TFB1M, STAM2, C11ORF48, ERLEC1, BTG1, TOMM20L, TGFBRAP1, MIR142, SLC38A12, SMC4, CAP1, MOGAT1, LOC100289361, MFSD2A, MIR497, NHLRC3, ARIH1, LGALS3BP,
KPNA3, NIPA2, L2HGDH, HECW1, FBXL18, TRIM37, LINC00235, IPO9, LEO1, UBE4B, KLK8, FMC1, CCDC169-SOHLH2, ABHD17B, ZBTB8A, IL6, NUP188, TINAGL1, ELL, GATC, DNAJC27, ARL5B, PPWD1, FAM135A, TEX29,
PES1, ZBTB49, MTDH, NECAP1, NMT1, COX7C, SELENOF, BMP8A, GLA, MGLL, MNAT1, MIR4745, ZNF133, PDHB, MIR130A, ATPSCKMT, TAF7, CKB, MUL1, USE1, SNORD105, LRRC25, LIN28B, SPEM2, ADAM17,
TPR, USP2, TSR1, SFRP4, PDE7A, MIR645, CBLL1, TOMM6, PPP1R12A, IFI27, SCAF11, BROX, DOLK, RAPGEF1, GMPR2, PDGFRB, ARID4B, VPS35, DNAJC27-AS1, MRPL51, KCNB1, ABHD5, ZNF292, IPO4, HACD1,
SCYL3, ATG12, COG8, ABCE1, RPS26, SNORA33, BCAS2, RCHY1, FIZ1, FCRL6, MTREX, NOL7, ZNF619, ZNF24, CRYL1, MCHR1, ATP1A1-AS1, MIR539, MIR3690, CEP41, NUP210, VSTM4, CCDC77, LOC100129518, CNR2,
PMF1, ADISSP, CACNG1, DSE, UBLCP1, CCDC6, ANKRD10, APRT, LARS2, GPC4, TUG1, SOX2, ACP5, ALG2, SUGP1, PICALM, VPS37A, ZBED6, BCL3, MRPL47, OSBPL8, PANK1, MBTD1, ACAT2, PAX5,
SDF4, MIR4274, EXTL3, RBM25, BLOC1S5, LRRC8B, DCTN4, ZNF165, PDLIM2, ZZZ3, SURF1, KDM8, PSPN, APBB2, IARS1, GARS1, SOD2, GCC2, SLC4A5, PNPLA4, GOSR1, ZNF74, INTS7, PFN2, CHM,
PAWR, EPM2AIP1, ANKRD13C-DT, NXT1, RABL6, SASH1, OXSR1, APLNR, APPBP2, PHACTR4, IMMP2L, NEK9, PHF14, AKAP11, HDHD5, ZNF37BP, APBA2, WIPF2, CCNJ, FXYD6-FXYD2, COPS5, ALDH3A2, TSPYL1, MIR4738, DCANP1,
TMEM161B, TTC9C, MRPL13, XRN1, LOC100268168, LINC01465, SLC16A1, TERF2IP, COA6, MAGED1, SPTY2D1, RAB28, GABPB2, TSNAX, FOXI2, UBASH3B, ICE2, GMNN, AKAP10, TRMT10C, NDUFAF7, PRAF2, MBIP, ZNF622, AQP3,
SMIM15, NBAS, CCDC87, C19orf44, NLN, TBCE, SUPV3L1, IMP4, SRRM1, RBM48, TOX, ADRB3, TMEM237, USP38, ULBP1, HSPD1, SECISBP2, SIK3, KNTC1, ALG13, CREB1, MIR486-1, HNRNPU, CYP20A1, ARL4C,
EFCAB10, ZNF780B, PCM1, LSM5, FANCI, MIR4779, PHETA2, ICAM3, MIR4522, DRD1, NELFB, USP37, ANAPC1, CEP57, NGDN, SRP72, SNORD44, RPUSD4, PVALB, STK35, TWNK, ACTR3, GFOD3P, U2SURP, ACER3,
MIR3935, TMEM120B, VEZT, PGBD4, TMPO, SNORD63, MAP3K7, TMEM209, ZNF215, MRPL57, RSF1, CKAP2, ACCS, MIR3178, CENATAC, GPR68, ZNF839, PUM1, HNRNPDL, VAMP1, NANP, RCSD1, SAP30BP, ATP5MC3, TXN,
SNORD123, EIF2AK3, GABBR2, GRHL2, SNORA71C, UBE2S, NAE1, CST3, SEC23A, EIF4EBP3, RFX3, PRXL2A, VPS13D, DEF6, C10orf105, TRPM3, PRTFDC1, RAB18, UBE2W, ATG10, TUBD1, SMG9, ZNF790, TJP2, ATP6V0C,
RALYL, TPRN, SETD5, SUPT7L, PRMT8, EP400P1, KMT5C, TTC17, C1RL, ZNF770, EXOC5, C10orf55, SEC24D, SERPINA12, MTX3, RNF115, RSRC1, RAD1, APTX, NOP2, MDP1, ERMARD, KCNK6, TRHDE, ADM,
GORASP2, ZMYM2, ANKHD1, VAV3, MNS1, B4GALT2, EP300, LOC339529, KRTAP10-10, FLJ36000, PBXIP1, MASTL, DARS1, TMEM169, FGF6, CACNA1S, NAT9, SERPINB8, VMA12, XPO1, LEPR, MORC3, COMMD9, MSX2P1, MIR1283-2,
CCDC66, ACAD11, LOC100507472, TMEM41B, SERPING1, JSRP1, TMEM125, EMC7, SELENOI, KDM5A, ERCC6L2, FDXACB1, PCNP, CGRRF1, FANCF, RBM8A, PHACTR3, OSBP, ERGIC1, JPX, NDUFA3, SEPT5-GP1BB, CACFD1, FUBP1, IGFBP3,
H1-4, RBPJ, HADH, MRPL4, SNORD30, CDO1, HIF1A, HAS2, OSTCP1, MRPL44, GYG2, PRPF38B, PTGES2, MIR4762, NUP88, MIR4681, LEFTY1, HTR2A, SAMTOR, TP53, STRIP1, BRWD1-AS1, STAM, ZNF653, GALR3,
LOC100505715, AGPS, APC, NEU1, TTC1, GTF2B, SEC23B, TSNAX-DISC1, SLMO2-ATP5E, PSTK, SART3, TNFSF15, NSMCE1, NDUFB5, CEP350, UHRF2, CNNM2, ESD, MYOM2, EPAS1, TYROBP, CXCL5, RAB40B, MED19, LTV1,
CHMP1A, SMYD3, MIR3185, CHRDL1, MIR194-2, SLC4A2, PRDX6, PHC3, PRKD1, SLTM, CD164, PRCP, L1TD1, UBB, ADCY4, LOC284837, CSTF2T, PEX11G, AASDHPPT, CCDC71L, SNRPB2, RICTOR, ATP6V0A2, SNORD76, ZNF772,
SCARNA13, AP1B1P1, EEF1G, IBTK, SOCS4, SEC23IP, TM9SF1, CUTA, C1orf198, UBE2QL1, ZNF260, KIAA1328, FTX, SUMO1P1, HSPA2, MEGF11, CEP44, ZSCAN16, CDK5RAP3, NUP42, SULT1C2, ALAS1, FBXL4, SNHG8, CPSF3,
HOOK2, CASC15, CARMN, FARSA, UBE2K, CPSF6, ME1, MIR940, ZNF682, MRGBP, YTHDF2, DTL, MRTFA, TRIP13, ZFC3H1, ADAMTS19, GNPNAT1, ASB3, CTDSPL2, DHX36, SPI1, OXNAD1, NPAT, RAB8B, CAPRIN1,
TMEM132E-DT, NPM1, PIK3R3, FGFBP2, IL17RA, ADCY8, LZTFL1, ZDHHC3, WNT7A, CLPSL2, NUDCD2, SLC22A13, RPA4, SERP1, TRPC1, SOST, BCL2L11, TESK1, ZC3H7A, YEATS2, XKR8, MIR3175, INTS9, LRAT, PTGES3,
ALDH6A1, SPATA33, LOC100289495, TCN2, CCN2, GJD2, ZNF420, STX5, ANLN, CD63, FKBP7, BLVRB, FBXO17, HAUS5, FBXL19, MIR526A1, SNORA65, SYF2, HEXA-AS1, ATF7IP, BPIFB6, H4C1, IRGQ, MTF1, SPART-AS1,
GORAB, SNORD42B, KCNE5, VDAC2, TSLIG3B, EXOSC9, PACS2, SKA2, ATOX1, TMEM79, DCTPP1, RCN2, PIANP, CYYR1, TRIAP1, ZNF335, PTPRK, ZNF484, EED, PROSER1, TARDBP, POMP, SH2B1, CHURC1, GALC,
RNF146, STK32A, AP5M1, LOC100507634, PAK3, CD70, SOCS5, DIAPH2, MCCC2, PROM1, PCF11, CALHM5, DPH3, DNAAF19, ABCC8, METTL21C, MAU2, SMYD5, ABHD1, LIMK1, CDC123, DNAJB12, DND1, NFYA, ASXL3,
RHBDL2, ELF5, GFM2, BDKRB2, POLE3, ZNF33A, NIF3L1, OCIAD1, HNRNPR, LOC100131496, CES3, SRGAP3, NMRAL1, H3C7, BCL2L1, AGPAT4, TBC1D19, SH2D5, BTN2A1, TJP1, GRID2, WSB1, UBE2B, MYH3, DYNC1LI2,
CHRND, HIRA, QTRT2, INTS12, YIPF6, CDADC1, MXI1, TCF15, RTP3, SH3PXD2B, CRELD1, DMTN, FBXW9, TBC1D2, HDAC2, H3C8, DPY19L4, PPP2R5A, MIR4790, MIR4289, SPMIP5, NRP2, PGAP4, TSG101, RECQL5,
CRB2, IP6K2, EIF4A3, LIMD1, PREPL, NR1I3, TIA1, BIN2, JCAD, ECHDC1, SETD2, NXT2, KLHDC2, OSGEPL1, ZSCAN22, MIR492, MED17, KCTD7, THAP5, CDC23, ANKHD1-EIF4EBP3, ABHD14B, NAIF1, MLLT3, ZNF546,
ZNF48, STRAP, PINK1, PCDH8, ZNF660, MRPL3, PRPF6, WRAP53, ECHS1, WDR5B, ZSCAN30, NFS1, NRDC, ATG101, MIR1281, LMTK1, NACA, SFR1, MRPS31, MIR196A2, RPAIN, NR1H3, GTF3C2, DQX1, ORC6,
MYO1C, SLC38A9, SLC41A3, DKK3, LRRC15, FNBP1L, GANC, COXFA4, PRKAR1A, KCTD3, SYNJ2, ZNF397, GINS3, OXA1L, PAIP2, ZNF747, PEX3, CDIPT, MYL12A, NUCKS1, COA7, SMAP1, XRCC4, AASDH, SIRAL1,
ZNF101, NAA50, MINDY1, GHR, COMMD10, NKAPP1, HSPE1-MOB4, HNRNPH3, STAU2, CCNA2, ERGIC3, LRFN3, EIF2S2, KIF13A, TTF2, LMAN2L, SPAG7, CHUK, SIGIRR, PRDM5, ZNF808, FAT4, AP1AR, MIR127, TBC1D15,
SDC4P, ATN1, RBM14, OSBPL9, CTH, ADD2, PMF1-BGLAP, ANXA2R, BBS10, HDX, ABCC10, ARMH4, BEND6, INHBE, ADH5, IL19, MRPL17, SLC22A17, SGTB, SLC26A2, GMCL1, ATP6V1D, SEBOX, C15orf40, GALNT6,
SEPTIN2, ATE1, RAD51, USP9X, SRSF3, TMEM94, TMEM131, DDOST, LOC145783, COQ5, IL31, PRKCI, LUC7L2, C7orf57, PNN, BRD1, SNORA64, CABP2, PIGB, MIR590, NCAPG, CLINT1, FIGN, FBXW2, C11orf24,
TMEM260, DDX1, RPL31, MIR665, RPP30, ARPP19, GABPB1-IT1, PGGT1B, MAPK8IP3, CCDC25, PLEKHM3, CLHC1, CEP83, KCND1, CD68, ZDHHC16, N4BP1, ZNF232, VKORC1, XPNPEP3, CYTH1, AIRIM, MSRB1, DHCR24, SNORD15B,
YOD1, ATP10A, BDNF-AS, HS6ST2, RBM34, LOC100507194, JPT1, FKBP2, PACS1, ACOT2, SH3BP4, GMPS, RASSF3, HMGA2, GPR27, DYNLT2, SUCO, SLC35A3, DDX11, SEMA3G, C9orf85, RPS7, PTPN5, ORC1, MIR3127,
EFCAB7, CISD2, PRRC1, ACAP1, NR2C2, PVALEF, DEK, MIR4326, CDC27, KLHL26, C1QTNF2, NANS, RAB33B, MISP, TSSK2, ELP2, VPS35L, ADAT2, SLC22A15, SUFU, ARL6IP6, HNRNPK, PHTF2, F2RL3, ARHGAP5,
BRK1, CELSR3, C17orf100, HNRNPD, ARPC4, TK2, PFAS, TMEM160, MRE11, FOXP2, MIR636, DPY19L3, AKAP12, ZNF75A, PPM1L, DPY30, BTN2A2, EIF3A, DYNLRB2, GUCA1A, SMIM14, NLGN2, TRAPPC1, ACBD5, CDC7,
GMDS, MIR4464, KIF18B, GPR156, SLC25A21, SPATA6L, SOWAHC, MIR935, BECN1, NCSTN, CAMKMT, PMPCB, CBX3, ORC5, ZC3HAV1L, TTK, MPZL3, ARMCX5, SPINT1, AREL1, AKTIP, RDH10, TSPYL3, DIDO1, AMACR,
BCAT2, TXNDC12, PARP8, PPP4R2, LINC02872, SLC2A10, ERCC6L2-AS1, PRPF38A, RPS6KB1, BRAF, NAGLU, TAS1R1, RELCH, SNORD58B, ZNF721, CMC1, MAGEF1, LOC100130691, DCUN1D1, AIDA, DROSHA, PRSS30P, QRSL1, CTDSPL, ACP6,
ZCCHC18, MAPK6, CLTC, MARCKS, DCAF16, MYO7B, TRAPPC2B, NDUFC2-KCTD14, KIF2A, PRELID3B, LOC731424, SDHD, LCK, FRMD6-AS1, MED21, NDUFB11, BPIFB2, CPNE8, ZDHHC9, PTDSS1, RBM28, LNP1, TCP10L, RBMXL1, TIMM17A,
DPP8, FBXO33, DCAF15, UFSP2, UTP18, RAMAC, KHNYN, MYL12B, FNBP4, OS9, KYAT3, STX16, ZNF518A, GABARAPL1, KLK1, DAPK2, MYH7, CETP, IRF2, NDUFB3, ANKRD17, UROS, ZNF680, MAP3K12, H2BC3,
LRRC23, RIC3, LOC284933, CCDC171, OGFOD1, FZR1, MEX3B, MCUB, MYL4, CRADD, ABRACL, ZNF561, CDKL2, SDHAF3, HMBS, LPP, ALKBH1, MANBA, SLC25A3, SKAP2, CLUH, KRT76, GRSF1, DNAJB9, HNMT,
PRMT2, CENPO, RFC4, OR51E1, TOR1A, CTCF, ZNF568, HVCN1, IGSF23, YRDC, GOPC, ZIC3, DCAKD, TADA3, LCN2, NPHP1, LOC283332, HNRNPA1L2, TCP11L2, SUMF1, CFAP90, KMT2A, RBM7, RAD54B, GALNT4,
C1orf74, ZNF23, USP22, COX20, ECD, LOC344967, CNOT8, CEP43, FDFT1, PCMT1, DNAJC18, ACYP2, VWDE, TRA2A, ZNF346, CNN1, UPP1, PYGL, FBXO8, DCAF4L1, MIR4471, TTL, MAPKAPK5, MPDU1, MSL2,
MIX23, LHX9, SFT2D1, INTS14, NBN, GSDMA, FBXL9P, C11orf58, PTGDR, NPC2, FRG1BP, ZC2HC1A, MKS1, BLOC1S2, SLC6A17, FAM178B, LINC00303, MKKS, YES1, ASNSD1, ERLN, MC1R, SRSF11, H3-3A, MIR3131,
ZNF846, SF3B4, CCT4, ITPR2, ADHFE1, CEP192, CHST13, SNORD29, SMCR8, KLF7, NDUFS6, LOC100289230, TP53BP2, RBM45, EIF3E, BABAM2, OSBPL1A, ESCO1, IGFBPL1, TGIF2-RAB5IF, MTX2, HMMR, KRT38, PSMB7, IFNAR1,
DCC, POLR2I, ZNF547, LOC653160, KARS1, BCKDHA, WDR26, ZNF462, MIR769, RRS1, FXR1, HNRNPC, NSA2, DDX51, ATP8A1, RBL1, C8orf34, NEDD8-MDP1, DUS4L, ILF3, ZBTB4, NCS1, PRMT3, MIR497HG, TIGD7,
MYOD1, SMG8, GEMIN8P4, GNL3L, ZNF793, RPRD1B, CEACAM1, SERPINH1, NUBPL, EPHB4, TXNL4A, SLC66A1LP, HCLS1, PJVK, RABGGTB, LAMTOR5, HSPA4L, MTHFD1, TOMM7, SELENOK, FLCN, DKFZP434J0226, BCLAF1, ATXN7L1, HKDC1,
SERBP1, SMG7-AS1, H2AZ2, NME6, EPHA1, PITPNC1, PWP1, EIF4H, OFD1, ZNF586, GRWD1, SLC16A2, PIF1, VILL, TMX2-CTNND1, IGSF8, TRPV2, TMEM167A, TMF1, RCOR2, VCL, MIR3184, METTL9, IGF2BP3, PSPH,
MIR4752, LINC00852, KCNQ5, GTPBP8, CRYZ, MAST1, ZNF425, INKA2, LPXN, TRABD2A, WDR82, DGLUCY, LOC646903, CEP89, LILRA4, ZNF317, CEP78, MAP7D2, COQ10B, DCLRE1A, UQCC2, CSTF3, NBR1, AARSD1, ZNF44,
MEPE, MARK1, RPL22L1, THAP6, FGF2, ZNF527, GGCT, TTC9B, CALCB, ITFG2, AGAP1, ADAMTS12, RPL9, PHF8, DHX15, CD82, DHX40, RASAL1, CCNI, MAGOHB, ZG16, PLS1, HYCC2, WARS2, PSPC1,
PTPN14, LSM14A, MAEA, DRG1, ZNF613, SCN4A, UBE2L3, KCTD10, PRR7, CDCP2, ATP5PO, CASD1, PEX1, STK4, PTPRU, ZNF93, TMEM86A, SOX9, NSRP1, GTF2IRD1, AP5S1, HAT1, TRUB1, ZNF84, ATAD5,
VMAC, DCAF6, TRIB3, LDHB, SNED1, DTD1, RAX2, SAMD12-AS1, RB1CC1, ELOVL1, KSR2, PEBP1, FTSJ3, H3P6, TPGS2, ZNF566, SNORA5A, MYBBP1A, PNRC2, ZNF302, TSLIG1, CALM2, SCAMP5, LIN52, RPL35A,
NAT10, ZNF584, ZBTB3, SHISAL2B, RBM12, LRPPRC, UQCRC1, NEDD8, ITGB3BP, EIF4G2, GOLGA7, FGF8, MIR4533, KDM4D, CWF19L1, CWC15, TTLL10, PNPLA6, RHBDD3, RAB1B, ZNF366, PEG10, CCDC159, MTIF3, CSF3R,
IRGM, FAF2, SERTM1, C22orf31, ATP2A2, COG2, WDR53, LIAS, PMAIP1, FMR1, PPIL1, TIMM44, PARP4, ZSCAN23, GSTO2, KIAA1958, TPT1, SKIDA1, LOC100129924, TMEM54, THAP3, MRPS14, PACC1, CMAS, CD109,
SGSM2, HBP1, LOC100129931, MIR129-1, FAAP24, MIR4526, ZNF398, CTNNA1, FAT2, SNORA44, TM7SF2, C11orf16, LOC375196, CBR4, RPRM, TSSK4, PKD2L2, ZNF638, PHLDA1, MIR4486, TFF2, ADNP, SPHK2, MRPS28, CNOT4,
SNORA74A, G3BP2, PEX13, PFDN1, NDUFC2, MMS19, SH2D2A, FABP5, SDC3, PSMD7, ATIC, AZI2, WDR4, S100A16, MEAK7, LINC02716, FAM107B, ZNF830, NOL8, RBSN, TMEM154, PALM2AKAP2, PAX1, NEBL, MIR377,
ZNF100, TARS2, MED4, SLC25A53, RANGRF, ACAD10, PRDM10, SGMS1, M6PR, WDR33, H2AC20, SRP19, TELO2, ACTR8, PPID, GNG3, NKPD1, BCR, ACTBL2, HASPIN, ACTG1, KRIT1, C17orf75, BBS1, BCCIP,
YARS1, EPC1, PHC1, PHLPP1, SNTA1, CCDC191, RPSA2, POLR2B, PRMT7, TAPBPL, CSK, DMAC2L, BLOC1S5-TXNDC5, ANAPC10, SHLD2, SLC4A1AP, KRTAP10-2, DIPK2A, LMNB1, MORF4L1, WDR77, UBE2D3, KIF16B, ALDOA, SLC35E3,
PLAT, SLC36A4, ZNF26, STK40, SLC9A2, YTHDC1, LPP-AS2, ZBTB25, PXYLP1, NUDT5, TRAK1, CCT6B, PRMT9, CCDC142, TMEM205, MIR4658, ZNF501, ZBTB5, H2AC11, NPHS1, DNA2, VSIR, SNX13, KIF5C, LINC00304,
SLFN13, ACAT1, ACRV1, AADACL3, RNF13, PAEP, SLC49A4, DDX50, B3GALT6, COX7A2L, CUL1, CHMP5, PCMTD1, ODR4, NUDT21, CWC27, CCNB1, ST13, SLC50A1, PDF, CEBPZ, GDPD2, LOC100288842, NDUFA13, ICA1,
EIF2S3, PSMD14, ITM2B, LIN7C, CSPG5, MED10, ADCY2, H3C6, DRC8, LINC00574, MRPL11, MIR4269, ZDHHC18, POLDIP2, DYNLT5, SLC20A2, SF3B5, MRPS33, DCAF12, MIR365A, VPS13B, ZNF219, NLRP14, ZNF829, IFT80,
LOC100506023, ZNF626, RPF1, COG5, EPHA4, CENPL, ARF4, TBXAS1, CCR1, BGN, CLN5, LIN28A, ZNF2, VPS26A, NDUFA9, TIMM8B, MEX3C, ZNF573, MRPS9, PEF1, PLPPR4, AKR1A1, DMTF1, CCDC183, RAB3B,
AVPI1, LDHA, MYLK-AS1, FGD6, ZNF138, SWI5, CEP76, NEK11, ZDHHC15, INTS1, TRAPPC8, ZNF214, PSMC6, ABITRAM, ECE2, TJAP1, FCF1, TCTA, LGALS8-AS1, BASP1, INTU, SIGLEC7, SLC7A6OS, SIN3A, AFMID,
ERBB3, MYADM, TSSK6, RTRAF, RABAC1, FAM114A2, TMEM37, CASQ2, C11orf71, H2BC8, SDHAF4, PSMB4, TP53BP1, PHIP, CNN3, SNORD31, ZNF691, RCBTB2, MYO6, MIR760, NME1, KCNK1, EXOC7, CHMP3, SKP2,
ZNF614, POLR2M, PRPH, SMARCE1, ARMCX5-GPRASP2, MRPL32, POU4F2, PA2G4, TRAF3IP2, FXYD1, SNORA21, POLR1F, MAT1A, RLF, SPOPL, TMED4, FAM149B1, IGF2BP1, PLIN2, MRPS21, ARIH2, SNX27, MOCS3, DAP3, TMLHE,
TMEM234, GPBP1, SAP18, DGCR8, CENPK, YEATS4, RRN3, SLC30A3, SEPTIN7, NSUN4, BAG1, YARS2, THBS2, ADAT1, MTHFD1L, RNF150, SPPL3, ERCC8, TMEM33, GTF3C4, HTR2C, UQCC4, SMPDL3B, CYP1A1, HNRNPA0,
NADK2, PTPDC1, SUCLA2, EIF1B, GLDC, UHRF1, DECR1, BLM, CEP162, GAL3ST1, HAR1B, PIP4K2B, SDE2, CYP1B1, LOC100288974, RBIS, LINC00426, ALDH1B1, ENO1, LINC02878, LOC100128164, UBL4B, PRCC, SEPHS2, RCN1,
ZRANB2, TMEM126B, CPNE1, WDR5, ZNF300, USP21, CHURC1-FNTB, AMMECR1, ADORA1, EIF3D, PLEKHA7, ZBTB44, UBAP1, CFAP119, SNAP25, NCOR2, ZNF805, AMT, PRKCB, HMBOX1, GIN1, DOCK9, SENP6, MZT2A, PIK3R2,
TBP, DUS3L, HSPA14, NOL4, STX18, PPT1, GRPEL2, CENPP, TBC1D32, XAF1, SIX1, USPL1, CCDC150, METTL25, CYCS, HNRNPA1P10, TTC31, TAS2R3, FGF18, EMC3, ZNF184, CAMLG, TTC7A, SYAP1, LRBA,
SNORA38, SCARNA17, NSMF, WDR74, ENAH, NUP85, THSD1P1, TBC1D14, C1S, TMEM168, SSBP1, ELOC, FAM234A, CNST, SNF8, LEMD3, DHX58, DNAJC9-AS1, ABHD17A, MIR4277, CDC6, SLC39A9, LRRC57, SP7, BNIP3L,
ERCC6, SMIM13, SNORD59A, BTBD17, TCFL5, CCDC90B, YAE1, CUTC, RBM33, NDUFAF2, ARFGAP1, RSRC2, LTBR, KCNN2, MMADHC, CETN3, TRIR, PHYHIP, BRD9, SNHG11, SEPTIN7P2, HNRNPA1, H2BC15, PTPN12, ATP5MG,
ANKRD49, ADAM30, JAGN1, LOC100289473, GLO1, HDHD2, MTBP, PCDH7, ZMYM4, METTL23, ZNF708, TOMM20, CHRNG, CAMK2B, ZIK1, SNORA61, RNF139, RTN4RL2, ROMO1, NUDT9, TRIM35, ZCRB1, RBBP4, CNBP, TYW2,
PHF5A, ZNF274, DNAJA2, ZFAND5, GPR61, LOC100289511, C3orf80, MIR3909, PEX12, RIC8B, GGPS1, NDUFB6, EBAG9, DBT, RPL30, CAPZA1, DDX31, UBE2D2, SNX24, THAP2, TNRC6B, RTN4IP1, TATDN2, BPESC1, NUP35,
LRP5, BRIX1, SRSF10, PPP1CB, MAPK4, TRA2B, UBXN1, SLC5A5, ZDHHC17, SNORA57, AAR2, EXOSC7, RYR1, UCHL5, FRA10AC1, GPR63, TPM1, CALHM1, PHOX2B, DDX19B, SPDL1, SPDEF, MFSD11, USP32, MIR4453HG,
HENMT1, RAB21, CMPK1, ASB13, UBQLN1, OTOS, ZNF502, CASP7, UQCRC2, BZW1, LAMTOR4, KRABD4, FAM194C, SNORA17A, LINC00200, ATCAY, SRSF1, PPP4R3A, MPRIP, LAPTM5, CCDC59, PSMG4, SIRT7, SLC30A7, CCT5,
UCKL1-AS1, RPLP1, CARD19, STOML2, ING3, KHDC1L, SIKE1, PTRHD1, MED24, CSDE1, B3GALNT1, FAM50B, LOC100507053, ZBTB40, AP3S1, TMX2, ADRB1, CYB561A3, SNORA5C, COX16, MTX1, GUF1, NLRP1, SUGT1, GSTCD,
C8orf33, CD37, HSPA5, PXT1, ODAD3, CETN1, TGFB3, CC2D2A, ISLR, PPIH, ST7L, PRSS54, LENG8, TGFB1, RBM22, USP49, ACAA2, IL10RA, ICAM5, SMARCD1, ZNF271P, DYNLT4, LOC100133315, MIR1225, PSMA3,
AP2B1, CKS2, ASTE1, SYT13, AVL9, USP53, PLSCR3
